Organism: Saccharomyces cerevisiae S288C
Source: Alliance of Genome Resources disease annotations
Evidence codes: IEA electronic annotation

Associated genes (1):
- SCH9 (serine/threonine protein kinase SCH9): implicated via orthology, IEA based on AKT2 (Hsa)

Disease: hypoinsulinemic hypoglycemia with hemihypertrophy
An inherited metabolic disorder characterized by neonatal macrosomia, asymmetrical overgrowth, and recurrent, severe hypoinsulinemic hypoglycemia in infancy that has material basis in heterozygous activating mutation in the AKT2 gene on chromosome 19q13.2.
Identifier: DOID:0112263
Synonyms: HIHGHH; hypoinsulinemic hypoglycemia and body hemihypertrophy; HYPOINSULINEMIC HYPOGLYCEMIA AND HEMIHYPERTROPHY
Parent terms: is a autosomal dominant disease; is a Facial Hemihypertrophy; is a hypoglycemia
